# dihydrolipoyllysine-residue glutaryltransferase activity

Organism: Mus musculus
Source: Gene Ontology annotations
Aspect: molecular function
Evidence codes: IEA electronic annotation; ISO sequence orthology

Catalysis of the reaction: N6-[(R)-dihydrolipoyl]-L-lysyl-[protein] + glutaryl-CoA = CoA + N6-[(R)-S8-glutaryldihydrolipoyl]-L-lysyl-[protein].

Genes annotated directly (1):
- Dlst (dihydrolipoamide S-succinyltransferase): enables, IEA; ISO

Identifier: GO:0120571
Parent terms: is a acyltransferase activity, transferring groups other than amino-acyl groups
